response to lipid (GO:0033993)
Homo sapiens, miEAA, GO Annotations indirect mature

microRNAs (55):
hsa-miR-1-3p hsa-miR-124-3p hsa-miR-125b-5p hsa-miR-128-3p hsa-miR-129-5p hsa-miR-130a-3p hsa-miR-130b-3p hsa-miR-138-5p hsa-miR-155-5p hsa-miR-192-5p hsa-miR-19a-3p hsa-miR-19b-3p hsa-miR-20a-5p hsa-miR-20b-5p hsa-miR-215-5p hsa-miR-216a-3p hsa-miR-218-5p hsa-miR-25-3p hsa-miR-26b-5p hsa-miR-27a-3p hsa-miR-27b-3p hsa-miR-3116 hsa-miR-3187-3p hsa-miR-3190-5p hsa-miR-32-5p
hsa-miR-335-5p hsa-miR-363-3p hsa-miR-367-3p hsa-miR-3681-3p hsa-miR-4438 hsa-miR-448 hsa-miR-4495 hsa-miR-4529-5p hsa-miR-455-5p hsa-miR-488-3p hsa-miR-5094 hsa-miR-5186 hsa-miR-526b-5p hsa-miR-548m hsa-miR-5681a hsa-miR-6516-3p hsa-miR-661 hsa-miR-6730-5p hsa-miR-6780a-3p hsa-miR-6807-5p hsa-miR-6872-3p hsa-miR-6881-3p hsa-miR-7111-3p hsa-miR-7151-3p hsa-miR-8064
hsa-miR-8485 hsa-miR-877-3p hsa-miR-92a-3p hsa-miR-92b-3p hsa-miR-935
